ZNF786 (zinc finger protein 786)
Homo sapiens, ChEA3 tissue library, other lower GI

Content: genes co-expressed with the factor in samples of this tissue

Co-expressed genes (300):
RP11-673E1.3, EEF1A1P31, RP11-497H16.8, RPL35P8, RP13-228J13.6, SLC25A14P1, RP11-449H3.1, AL590762.11, CTD-3199J23.6, THAP5P1, RPL21P103, POM121L10P, NDUFB4P8, RP11-384B12.3, DDX11L9, COX6B1P4, RPL7P56, AC003002.4, AC007790.4, RP11-161H23.10, SRD5A1P1, BP-2171C21.4, MTND4P26, CLEC4C, EPHX4,
CCDC158, HMGB1P27, NOP56P3, DRGX, CHST8, STEAP1B, HSD17B7, MYLK2, EFCAB8, SYT3, PURG, USP44, DDX43, ZNF565, RP11-173A6.2, RP11-480N24.4, RP11-382N13.1, RAB39B, EIF4BP6, KRTAP9-6, MRS2, RGS17P1, SPSB4, SUCLG2P4, CDIPTOSP,
SLC22A11, RP11-313M3.1, GS1-124K5.10, ARMC2, SEZ6, RPL15P20, SLC2A11, CYP27C1, RP11-820K3.2, RPL23AP7, ZKSCAN4, ZXDA, ZNF826P, KCNMB3, AC110615.1, DBT, USP13, ARB2A, HTR1E, DUS4L, PIN4P1, CTC-232H10.1, LGALS7B, ZNF280C, GFRA2,
ZNF696, RPP14, KIF3A, TTC3P1, MTATP8P1, NDUFB4P11, KCNV2, UTP15, TSGA10, KCNC1, GLRB, SYCP2L, PLA2G5, HMGB1P1, RPL23AP49, ZNF239, DNM1P46, RPGRIP1L, ZNF230, CTD-2514C3.1, DCTN6, RTN4RL2, TNFRSF4, ARL14EP, NKX3-1,
ATPSCKMT, PCDHB5, FRG1DP, CWC22, KLF2P1, ZNF252P, UQCC6, SLC24A1, CEP83, DCAF4L1, SIKE1, NPM1P21, ZCCHC8, TAS2R10, TAF13, LACTB2, CDNF, CEP290, RSPH6A, FITM2, ATXN7L2, TGDS, TSLIG2, CORIN, RWDD3,
UBXN4, KCNIP1, ZNF234, ETFBKMT, LYPD4, C5orf24, KLLN, SYCP2, SNRNP48, RAD17, PLEKHG7, CENPH, ZNF454, SGO2, BCO2, CLCN4, GKAP1, RP11-278C7.1, THAP1, PIGF, TDG, SULT1C4, ABITRAM, HESX1, RP11-30L15.4,
ZNF253, LARP7, IFT88, DBR1, KRR1, GTF2IP23, EEF1AKMT2, KCTD18, ZNF726, NUDT15, SUMO1, GNAL, POC5, RNF212, RP11-153M3.1, MCTS2, DTWD2, BORA, MIOX, RRS1, NOL8, TUBGCP5, RTN4IP1, ZNF763, DNAL1,
PLAAT5, TLL2, RP11-115N12.1, ZNF610, TTC32, ZNF781, ESF1, BMP7, OCLM, CABCOCO1, CCNK, GARIN2, UBE2K, CCAR1, WNT6, MAP9, FAM217B, SMIM10, RNF141, MDH1B, C1orf52, AF146191.1, RGS22, ASPRV1, SEC22A,
KLHDC1, NTNG2, DCAF10, DUSP15, RSF1, LIAS, ZSCAN2, CA6, FSIP1, ANKRD31, ARL6IP6, TSNAX, RLIG1, ZFP69B, THAP10, PHF11, EXOC1, RPL21P54, CRIPT, RP11-142L4.2, ZNF30, USP49, ZNF433, MROH9, RPL37AP1,
ANKRD49, DYNLT2, U2SURP, HSF2, TMC1, RBMS2P1, CCDC66, FGF12, AC006509.7, AFG2B, STOX1, CLMB, CERKL, HNRNPDL, IER3IP1, ZNF487, CCDC39, LUC7L3, DNAI4, ROBO3, DDO, AC079753.4, AK6, SWT1, MSL3B,
RPS3AP26, RGR, TPBG, AL592183.1, RP11-49C9.2, KCTD6, RINT1, KBTBD7, WNT16, RFXAP, ZNF418, ZC2HC1A, TADA2A, TTC8, CENPQ, AC074141.3, AMPH, IKBIP, LZTFL1, RPGR, MBIP, RPS7P4, LEKR1, GSTT4, PHEX,
HNRNPA3P12, EBAG9, AGBL2, UBE2N, RBM43, TAPT1, LPAR6, NUFIP1, MT-ATP8, RPL32P34, OTUD6B, SKA2, DUSP11, PTCHD4, RUNDC3B, TRMT10C, DSTYK, RARRES2P4, MINAR2, TRMT13, GSDMC, BMS1P8, FAM161B, PPIG, RP11-110I1.5
